Organism: Homo sapiens
Source: Harmonizome dataset DisGeNET Gene-Disease Associations
Set type: disease
Association: gene-disease associations curated from genetic association studies
Measurement: genetic association by data aggregation from genome-wide association and other genetic association studies

Genes (11):
ACE, ACVR1B, AGT, ANGPT2, ATF3, EZH2, KCNN3, MYH7, REN, VPS51, ZFHX3

Set: Atrial Enlargement
Link: https://www.disgenet.org/browser/0/1/0/C0741276
